gluconeogenesis
Caenorhabditis elegans, Gene Ontology annotations

The formation of glucose from noncarbohydrate precursors, such as pyruvate, amino acids and glycerol.

Identifier: GO:0006094
Synonyms: glucose biosynthesis; glucose biosynthetic process
Parent terms: is a glucose metabolic process; is a hexose biosynthetic process
Aspect: biological process
Evidence codes: IBA biological aspect of ancestor; IEA electronic annotation

Genes annotated directly (2):
- pgk-1 (putative phosphoglycerate kinase): involved in, IBA
- tpi-1 (Triosephosphate isomerase): involved in, IBA; IEA

Genes annotated directly: involved in, IEA; IBA (5):
gpi-1, pck-1, pck-2, pck-3, pyc-1
